# pronuclear fusion

Organism: Danio rerio
Source: ZFIN single-gene phenotypes, by affected structure or process
Aspect: biological process

The merging of two pronuclei in a fertilized egg to fuse and produce a single zygotic genome.

Genes whose perturbation gives this phenotype (2):
- bmb (brambleberry): (disrupted) bmb<p22atuz/p22atuz> (TL) ZDB-PUB-120807-41
- irag2 (inositol 1,4,5-triphosphate receptor associated 2): (disrupted) lrmp<t1497/t1497> ZDB-PUB-120503-1

Identifier: GO:0007344
Parent terms: is a karyogamy; part of single fertilization
